# atherosclerosis

Organism: Drosophila melanogaster
Source: Alliance of Genome Resources disease annotations
Evidence codes: IEA electronic annotation

An arteriosclerotic cardiovascular disease that is characterized by the build-up of fatty material and calcium deposition in the arterial wall resulting in partial or complete occlusion of the arterial lumen. Disease is located within the tunica intima of large and small arteries.

Associated genes (53):
- raskol (raskol): marker via orthology, IEA based on DAB2IP (Hsa)
- Spn88Eb (Serpin 88Eb): implicated via orthology, IEA based on Agt (Rno)
- fw (furrowed): marker via orthology, IEA based on Selp (Rno)
- Sirt1 (Sirtuin 1): marker via orthology, IEA based on SIRT1 (Hsa), Sirt1 (Rno)
- stau (staufen): marker via orthology, IEA based on STAU1 (Hsa)
- bnl (branchless): marker via orthology, IEA based on FGF21 (Hsa)
- CG17768 (uncharacterized protein): marker via orthology, IEA based on LSM4 (Hsa)
- Spn43Aa (Serpin 43Aa): implicated via orthology, IEA based on Agt (Rno)
- Ccn (Ccn): marker via orthology, IEA based on CCN1 (Hsa)
- Spn88Ea (Serpin 88Ea): implicated via orthology, IEA based on Agt (Rno)
- Spn47C (Serpin 47C): implicated via orthology, IEA based on Agt (Rno)
- Snmp2 (Sensory neuron membrane protein 2): marker via orthology, IEA based on Cd36 (Rno)
- CG7420 (uncharacterized protein): marker via orthology, IEA based on SERGEF (Hsa)
- Dcp-1 (Death caspase-1): marker via orthology, IEA based on Casp3 (Rno)
- Nos (Nitric oxide synthase): implicated via orthology, IEA based on NOS3 (Hsa)
- Fur2 (Furin 2): marker via orthology, IEA based on PCSK5 (Hsa)
- nonA (no on or off transient A): marker via orthology, IEA based on NONO (Hsa)
- Stat92E (Signal-transducer and activator of transcription protein at 92E): marker via orthology, IEA based on Stat3 (Rno)
- CG7560 (uncharacterized protein): implicated via orthology, IEA based on MTHFR (Hsa)
- Spn42Dd (Serpin 42Dd): implicated via orthology, IEA based on Agt (Rno)
- Col4a1 (Collagen type IV alpha 1): implicated via orthology, IEA based on COL4A2 (Hsa)
- EcR (Ecdysone receptor): implicated via orthology, IEA based on NR1H3 (Hsa) | marker via orthology, IEA based on NR1H3 (Hsa)
- Spn42Dc (Serpin 42Dc): implicated via orthology, IEA based on Agt (Rno)
- nec (necrotic): implicated via orthology, IEA based on Agt (Rno)
- CG42458 (uncharacterized protein): marker via orthology, IEA based on HNRNPC (Hsa)
- Spn28F (Serpin 28F): implicated via orthology, IEA based on Agt (Rno)
- CG32264 (uncharacterized protein): implicated via orthology, IEA based on PHACTR1 (Hsa)
- Spn28B (Serpin 28B): implicated via orthology, IEA based on Agt (Rno)
- Spn38F (Serpin 38F): implicated via orthology, IEA based on Agt (Rno)
- Spn53F (Serpin 53F): implicated via orthology, IEA based on Agt (Rno)
- LpR1 (Lipophorin receptor 1): implicated via orthology, IEA based on Ldlr (Rno)
- Snmp1 (Sensory neuron membrane protein 1): marker via orthology, IEA based on Cd36 (Rno)
- Dsp1 (Dorsal switch protein 1): marker via orthology, IEA based on Hmgb1 (Rno)
- Spn28Da (Serpin 28Da): implicated via orthology, IEA based on Agt (Rno)
- Gs1 (Glutamine synthetase 1): marker via orthology, IEA based on GLUL (Hsa)
- mRpL45 (mitochondrial ribosomal protein L45): marker via orthology, IEA based on MRPL45 (Hsa)
- Spn55B (Serpin 55B): implicated via orthology, IEA based on Agt (Rno)
- p23 (p23): marker via orthology, IEA based on PTGES3 (Hsa)
- Gpxl (Glutathione peroxidase-like): marker via orthology, IEA based on GPX3 (Hsa)
- hop (hopscotch): marker via orthology, IEA based on Jak2 (Rno)
- Drice (Death related ICE-like caspase): marker via orthology, IEA based on Casp3 (Rno)
- Spn27A (Serpin 27A): implicated via orthology, IEA based on Agt (Rno)
- Decay (Death executioner caspase related to Apopain/Yama): marker via orthology, IEA based on Casp3 (Rno)
- Ubr1 (Ubr1 ubiquitin ligase): marker via orthology, IEA based on UBR1 (Hsa)
- nonA-l (nonA-like): marker via orthology, IEA based on NONO (Hsa)
- Spn31A (Serpin 31A): implicated via orthology, IEA based on Agt (Rno)
- CycD (Cyclin D): marker via orthology, IEA based on Ccnd1 (Rno)
- Hsc70-1 (Heat shock protein 70 cognate 1): marker via orthology, IEA based on HSPA1A (Hsa) | implicated via orthology, IEA based on HSPA1A (Hsa), HSPA1B (Hsa)
- CG11241 (uncharacterized protein): implicated via orthology, IEA based on AGXT2 (Hsa)
- hts (hu li tai shao): implicated via orthology, IEA based on ADD1 (Hsa)
- LpR2 (Lipophorin receptor 2): implicated via orthology, IEA based on Ldlr (Rno)
- Gs2 (Glutamine synthetase 2): marker via orthology, IEA based on GLUL (Hsa)
- trr (trithorax-related): marker via orthology, IEA based on KMT2D (Hsa)

Further genes annotated to more specific terms (8):
- CalpA (Calpain-A)
- CalpB (Calpain-B)
- Mrtf (Myocardin-related transcription factor)
- NPFR (Neuropeptide F receptor)
- sNPF-R (short neuropeptide F receptor)
- Spn28Dc (Serpin 28Dc)
- trio (trio)
- TrpA1 (Transient receptor potential cation channel A1)

Identifier: DOID:1936
Synonyms: ALP; Atherogenesis; ATHEROGENIC LIPOPROTEIN PHENOTYPE; ATHS
Parent terms: is a arteriosclerotic cardiovascular disease
Child terms with annotated genes: peripheral artery disease (7); aortic atherosclerosis (6); cerebral atherosclerosis (1)
